Organism: Rattus norvegicus
Source: Alliance of Genome Resources disease annotations
Evidence codes: IEA electronic annotation

Associated genes (1):
- Eif2ak2 (eukaryotic translation initiation factor 2-alpha kinase 2): implicated via orthology, IEA based on EIF2AK2 (Hsa)

Disease: dystonia 33
A dystonia characterized by a neurologic disorder with onset of focal or generalized dystonia in the first decades of life (from early childhood to adolescence) that has material basis in heterozygous mutation in the EIF2AK2 gene on chromosome 2p22.
Identifier: DOID:0060940
Synonyms: DYT33
Parent terms: is a autosomal dominant disease; is a autosomal recessive disease; is a dystonia
